Organism: Homo sapiens
Source: ChEA3 tissue library, brain
Content: genes co-expressed with the factor in samples of this tissue

Co-expressed genes (300):
OR51A4, UBTFL1, ATP5MGP4, SAR1AP3, RP11-728K20.1, RP11-452K12.6, RP4-641G12.3, HDGFP1, DYNLT1, RP4-800G7.1, HFM1, TIA1, XRCC5, RPL7P48, RP11-25I15.1, RP11-558O12.1, EIF4A3, TFB1M, SLC2A7, RP11-1060J15.5, ILF2, SRSF7, RPL21P17, GEMIN2, RPL23AP65,
KCNA5, RP11-320A16.1, RAN, SNRPD1, SNRPG, RP11-136C24.3, ZC4H2, ATP5F1CP1, RP5-878I13.1, RP11-438E8.2, AC140076.1, AC012501.3, BZW2, RPL23A, ZNF738, RPS4XP9, HMGB2, TSTD1, PSMB5, SVBP, RPS4XP8, LSM7, RP11-9D8.1, HELLS, PCNA,
HNRNPC, CSNK2B, SNRPE, RP1-197J16.2, RP13-324D24.1, RBMY2AP, B4GALNT2P1, RP11-313I2.8, IGLVVI-22-1, RPL22P5, RP11-651H2.1, CT476828.1, CT476828.10, CT476828.12, CT476828.13, CT476828.14, CT476828.16, CT476828.17, CT476828.18, CT476828.19, CT476828.2, CT476828.23, CT476828.24, CT476828.25, CT476828.3,
CT476828.4, CT476828.6, CT476828.9, GU182360.3, RP11-552E4.4, KRT18P53, TSPY16P, IGHD2OR15-2A, IGHD2OR15-2B, AC005042.1, AC006499.9, AC008622.1, AC010518.2, AC011380.1, AC012363.1, AC016734.1, AC022210.1, AC026449.1, AC055866.1, AC063956.1, AC063956.2, AC069499.1, AC073130.2, AC098784.1, AC104581.1,
AC105009.1, AL135842.1, AL138751.1, AL158839.1, AL162426.1, AL356135.1, AP001888.1, CH17-184J24.5, CR759815.1, CR847794.1, CT476828.15, CT476828.7, CT476828.8, GU182339.12, GU182339.6, GU182343.5, GU182347.12, GU182352.6, GU182354.3, GU182354.5, GU182358.3, IGHD1-1, IGHD1-14, IGHD1-20, IGHD1-26,
IGHD1-7, IGHD1OR15-1A, IGHD1OR15-1B, IGHD2-15, IGHD2-2, IGHD2-21, IGHD2-8, IGHD3-16, IGHD3-22, IGHD3-3, IGHD3-9, IGHD4-11, IGHD4-17, IGHD4-23, IGHD4-4, IGHD4OR15-4A, IGHD4OR15-4B, IGHD5-12, IGHD5-18, IGHD5-24, IGHD5-5, IGHD5OR15-5A, IGHD5OR15-5B, IGHD6-13, IGHD6-19,
IGHD6-25, IGHD6-6, IGHD7-27, IGHVIII-22-2, MICG, NMTRS-TGA3-1, RP1-66C13.2, RP11-145M9.2, RP11-157B13.10, RP11-324E6.8, RP11-467N20.8, RP4-655C5.7, RP6-166C19.18, RP6-166C19.23, TEX28P1, TEX28P2, TRBD1, TRDD1, TRDD2, TRDD3, USP9YP24, VN1R105P, WI2-1043J20.1, XXBAC-BCX105G6.11, ZNF736P12Y,
GU182353.5, GU182355.5, IGLV3-30, IGHJ1P, IGKV2-36, CH17-184J24.3, CH17-184J24.4, CH17-220P3.1, CH17-220P3.2, CH17-220P3.3, RP11-395E19.5, RP11-586K12.7, ELOCP12, ELOCP6, RP11-1437A8.2, TSPY18P, TSPY19P, ELOCP35, AL049872.1, AC007322.5, RP11-429G17.2, AC018902.1, MTND1P1, REXO1L9P, RP13-644M16.4,
TSPY21P, IGKV2-4, RP11-564H18.1, IGHVII-67-1, RP11-539E17.3, RP11-192B18.1, RP5-1021I20.7, RP11-453N3.7, DUX4L1, DUX4L2, DUX4L3, DUX4L5, DUX4L6, RP11-468N14.3, IGHV1-14, TRBJ2-1, RFPL4AP7, IGLJ4, CTD-3216D2.4, RP4-655L22.5, GU182338.2, RP11-373F14.1, AC015818.6, USP9YP17, ZYXP1,
RP11-434J24.3, IGHVIII-26-1, RP11-163I18.2, IGHV3-65, TRIM60P10Y, IGHVIII-67-3, RPL37P21, RP11-147B8.3, GS1-466O4.2, AC009121.1, AC005794.1, GS1-388B5.8, RP11-408E5.8, RP11-485B17.3, KRTAP9-10P, GU182357.5, RP11-443C10.3, CT47A6, RP11-27G13.5, RP11-468N14.8, IGKV2D-36, ZNF736P4Y, RBMY2CP, RBMY2DP, MTND2P3,
AC078974.2, RP6-166C19.17, RP6-166C19.20, RP11-56L13.6, CH17-60O17.6, CDY2B, RP11-413N13.1, RP11-275O4.4, RP5-964H19.4, RP11-467N20.11, RP11-557C9.3, AC010518.3, IGLV3-17, RP11-790L1.3, HSFY7P, HSFY8P, RP11-417P24.1, IGHVII-65-1, KRTAP9-11P, IGKV3-31, LL22NC03-102D1.16, ELOCP13, RP5-1004I9.2, RP11-390C19.1, LCE3B,
DASS-397D15.5, PLCE1P1, IGHVIII-25-1, RP11-726G23.6, RPL7AP13, PGBD4P6, IGHJ2P, IGHJ3P, IGHV1-68, IGKV2-26, RP11-32B5.4, IGHV3-54, RP11-510N19.3, PHKG1P4, RP5-1193P9.2, SNRPGP7, AC010655.1, RP13-77O11.12, RP11-432M8.4, RP11-73B2.3, CTD-2526L21.2, AC007967.2, MTND3P24, RAB9AP1, RAB9AP3

Transcription factor: ZNF232 (zinc finger protein 232)
